Organism: Homo sapiens
Source: Gene Ontology annotations
Aspect: molecular function
Evidence codes: IDA direct assay; TAS traceable author statement

Genes annotated directly (1):
- UST: enables, IDA PMID:10187838; IDA PMID:17227754; TAS

GO term: chondroitin 2-sulfotransferase activity
Catalysis of the reaction: 3'-phosphoadenosine 5'-phosphosulfate + chondroitin = adenosine 3',5'-bisphosphate + chondroitin 2'-O-sulfate. Results in sulfation of glucuronic acid and iduronic acid residues.
Identifier: GO:0034482
Synonyms: chondroitin 2-O-sulfotransferase activity; chondroitin 2-O-sulphotransferase activity
Parent terms: is a chondroitin sulfotransferase activity
